Curated gene-disease associations, DisGeNET
Organism: Homo sapiens

HMG CoA lyase deficiency: HMGCL
HOLOPROSENCEPHALY 11: CDON
HOLOPROSENCEPHALY 2 (disorder): SIX3
HOLOPROSENCEPHALY 3: SHH
HOLOPROSENCEPHALY 4 (disorder): TGIF1
HOLOPROSENCEPHALY 5: ZIC2, SIX3, TGIF1
HOLOPROSENCEPHALY 7: PTCH1
HOMOCYSTEINE, TOTAL PLASMA, ELEVATED: CTH
HOMOCYSTINURIA DUE TO DEFICIENCY OF N(5,10)-METHYLENETETRAHYDROFOLATE REDUCTASE ACTIVITY: MTHFR
HOMOCYSTINURIA DUE TO MTHFR DEFICIENCY: MTHFR
HUMAN PAPILLOMAVIRUS TYPE 18 INTEGRATION SITE 1: HPV18I1
HUMAN PAPILLOMAVIRUS TYPE 18 INTEGRATION SITE 2: HPV18I2
HUMEROFEMORAL HYPOPLASIA WITH RADIOTIBIAL RAY DEFICIENCY: RSPO2
HUNTINGTON DISEASE-LIKE 1: PRNP
HUNTINGTON DISEASE-LIKE 2: JPH3
HYDATIDIFORM MOLE, RECURRENT, 1: NLRP7
HYDROCEPHALUS, CONGENITAL, 2, WITH OR WITHOUT BRAIN OR EYE ANOMALIES: MPDZ
HYDROCEPHALUS, CONGENITAL, 3, WITH BRAIN ANOMALIES: WDR81
HYDROCEPHALUS, NONSYNDROMIC, AUTOSOMAL RECESSIVE 1: CCDC88C
HYDROLETHALUS SYNDROME 1: HYLS1, KIF7
HYDROPS, LACTIC ACIDOSIS, AND SIDEROBLASTIC ANEMIA: LARS2
HYPER-IgE RECURRENT INFECTION SYNDROME 1, AUTOSOMAL DOMINANT: STAT3
HYPER-IgE RECURRENT INFECTION SYNDROME 2, AUTOSOMAL RECESSIVE: DOCK8
HYPER-IgM IMMUNODEFICIENCY, X-LINKED, WITH ECTODERMAL DYSPLASIA, HYPOHIDROTIC: IKBKG
HYPERALDOSTERONISM, FAMILIAL, TYPE III: KCNJ5
HYPERALDOSTERONISM, FAMILIAL, TYPE IV: CACNA1H
HYPERALPHALIPOPROTEINEMIA 1: CETP
HYPERBILIRUBINEMIA, ROTOR TYPE, DIGENIC: SLCO1B1, SLCO1B3
HYPERCALCIURIA, CHILDHOOD, SELF-LIMITING: CLDN16
HYPERCHOLESTEROLEMIA, AUTOSOMAL DOMINANT, 3: PCSK9
HYPERCHOLESTEROLEMIA, AUTOSOMAL RECESSIVE: LDLRAP1
HYPEREKPLEXIA 1: GLRA1, SLC6A5
HYPEREKPLEXIA 2: GLRB
HYPEREKPLEXIA 3: SLC6A5
HYPEREKPLEXIA 4: ATAD1
HYPERGLYCINEMIA, LACTIC ACIDOSIS, AND SEIZURES: LIAS
HYPERGLYCINURIA (disorder): SLC36A2, SLC6A19, SLC6A20
HYPERLIPOPROTEINEMIA, TYPE ID: GPIHBP1
HYPERMETHIONINEMIA DUE TO ADENOSINE KINASE DEFICIENCY: ADK
HYPERPARATHYROIDISM 1: CDC73
